Organism: Homo sapiens
Source: Enrichr library ARCHS4 TFs Coexp
Set type: genes whose expression correlates most with the named gene across public RNA-seq samples
Resource: http://amp.pharm.mssm.edu/archs4

Genes (299):
AC004754.3 AC009950.1 AC092570.3 AC092651.1 AC104131.1 AC125232.1 ACIN1 ACTL8 AGAP6 AGGF1P8 AHCY AL132640.1 AMHR2 ARFGAP1 ARMC8 ARMC8P1 ASXL2 ATXN2L ATXN7L2 AURKA BAZ1A BAZ2A BLTP2 BOD1 BRD2
BRPF1 BTNL2 C3orf38 CACNA2D4 CAD CASP8 CBX2 CCAR2 CCNB1 CCNE1 CCT4 CCZ1 CDC25A CDCA5 CDK12 CDYL CEP85 CHAF1A CHERP CLCNKA CLEC18A CLEC18B CLUH CMPK2 CNNM3
CNOT1 CNTROB CPSF1 CPSF7 CSE1L CTD-2062A1.2 DCAF4 DDX11 DDX12P DDX20 DDX54 DENND4B DHX38 DIDO1 DNAJC11 DNM2 DNMT1 DPP8 DROSHA DUS1L DUSP22 EBLN1 EDC4 EEF1A1 EEF1G
EEF2 EIF3B EIF3C EIF4G1 ELK1 ESPL1 ETF1 ETNK2 EXOSC7 EZHIP FAF2 FAM13A FAM169A FANCA FANCI FBXL7 FHIP1A FOXK2 GBF1 GCN1 GEMIN5 GGA2 GTF3C1 H1-8 HACL1
HCFC1 HEATR1 HIC2 HLA-DMB HNRNPF HUWE1 ILF3 IMPDH2 INCENP INHA IPO4 IPO8 IPPK ISYNA1 JAGN1 JMJD4 KAT2A KDM2A KDM3B KDM5C KDM5D KHSRP KIF20A KIF2C KMT2B
KMT2D KPNA7 KPNB1 KRI1 LAS1L LDB1 LIMS2 LRPPRC LTK MAML1 MAP3K4 MAZ MCM2 MDC1 MED12 MED15 MKRN6P MTOR MYBBP1A MYBL2 NCAPD2 NCAPH NCBP3 NEMP1 NIPAL2
NLRP9 NOC2L NONO NOP14 NR1H2 NUMA1 NUP153 NUP188 NUP205 NUP210 NUP214 ORC1 PA2G4 PARP1 PCNX3 PDCD11 PDK3 PGAM1P2 PHF21A PHF8 PIDD1 PITRM1 PLEKHG4 PMPCA POLD1
POLE POM121 POM121C PPP6R1 PPRC1 PRKDC PRMT5 PROSER1 PRPF38A PRPF8 PRRC2A PRRC2B PRSS53 PTBP1 QSOX2 RAD23B RAD54L RBM39 RCC1 RCC2 RCOR1 RECQL4 REEP4 REPIN1 RFWD3
RHOT1P3 RNF40 RNF44 RNPEP RP1-130H16.18 RP1-206D15.5 RP1-303A1.1 RP11-374M1.9 RP11-392E22.5 RP11-392E22.9 RP11-458D21.5 RP11-496H1.1 RP11-571F15.2 RP13-104F24.3 RP3-340H11.2 RP4-576H24.4 RPL29 RPL3 RPLP0 RPS3 RPSA RTEL1 RXRB SAE1 SCAP
SEMA4B SERPINA5 SETD1A SF1 SF3A1 SF3B2 SIN3A SLC25A3 SLC29A2 SLC38A1 SLC38A10 SLC7A6 SMARCC1 SMC4 SMG1P2 SMPD4 SNAPC4 SNRNP200 SPAG5 SRCAP SRRM2 SRRT SRSF2 SSRP1 STAM2
SUMO4 SUPT6H TACC3 TAF4B TBCD TCOF1 TENT4A TICRR TIMELESS TJP2 TMCO6 TMEM26 TMEM94 TOE1 TOR1AIP1 TPRG1L TPX2 TRIM28 TRMT2A TRRAP TSC2 TTLL12 TTLL4 TUBB8P6 TUBB8P8
TUBBP5 U2AF2 UBA1 UBR4 UNC119 UNKL UPF1 USP10 USP34 USP36 VDR WDR5 WEE2 XAB2 XPO5 YTHDF1 ZBTB10 ZBTB49 ZCCHC2 ZDHHC12 ZNF207 ZNF317 ZNF598 ZNF92

Gene set: NFRKB human tf ARCHS4 coexpression
